Factor: Emx2 (empty spiracles homeobox 2)
Organism: Mus musculus
Source: ChIP-Atlas target genes
Method: ChIP-seq peaks within 1 kb of the transcription start site, averaged over public experiments; at most 1,000 genes are listed

Genes ranked by mean peak score (545):
Zfhx4, Ddx42, Ccdc47, Dpf3, Poc1a, Emx2, Asmt, Oasl1, Ext2, Katnal2, Zfp521, Polg, Kat6b, Dusp6, Map7, Palmd, Pkdcc, Zfp408, Khsrp, Phf5a, Aco2, Lgals12, Dclk1, Akap13, Lmo3,
Vangl2, Gli2, Alkbh5, Msx2, Alg14, Lmo1, Ralbp1, Pbx2, Lix1, Usp34, Fam219a, Dnai1, Tle4, Rnf144b, Abhd17b, 1110059E24Rik, Abca4, Crebzf, Usp49, Klhdc8a, Cep295, Dph5, Nudt8, Zfp867, Myt1,
Pipox, Ptprg, Cckar, Actl6a, Brpf1, Uvrag, Klhl5, Bcas3, Dusp23, Dll1, Incenp, Hjurp, A730008H23Rik, Pcyox1l, Fezf2, Ing3, Hes5, Dmrta2, Hip1, Cadm1, Zfp524, Fiz1, Sox6, Zfp473, Vrk3,
Vps36, Mppe1, Gli3, Mpp3, Cpeb2, Pagr1a, Pank4, 1600014C23Rik, Nyap1, Tex22, Pou2f1, Trub1, Wdr95, Ric8b, Rap2c, Zbtb18, Plxnb1, Hsd17b2, Rfx4, Idh3a, Tmem144, Os9, Adarb2, Synpo2, Prkab1,
H2bc24, H2bc23, H2ac24, H2ac23, Sspn, Cdc6, Zfp763, Tbx18, Slc25a32, Dcaf13, Zfp317, Filip1, Ergic1, Cdk19, Gm12258, Bend4, Hexim2, Sntb2, Clk4, BC049762, Pop5, Kazald1, Itgb1, Dnaaf9, Foxp2,
Znrf3, Rnasel, Rmnd5a, Atp6v0d1, Fbxo46, Pcdh15, Psmd8, Tcf7l2, Nfia, Lemd2, Exph5, Entpd1, Edrf1, Rapgef1, Otx1, Meis2, Fgf15, Mycbp2, Prorp, Mynn, Prkag2, Elf3, Zfp869, Sp5, Prpf8,
Nol4, Tsc22d1, Ubr2, Snx17, Eif2b4, Atmin, Dct, Scd2, Minar2, Rufy3, Rabl3, Gtf2e1, Anapc15, Elavl4, Rnft1, Trafd1, Thra, Rgs9, Hmg20b, Cnr1, H2bc4, H2ac6, Plpp3, Cwc22, Anks1b,
Cs, Tesk2, Rbm25, Ankrd10, Tcerg1, Rps29, Otx2, Neurog2, H2bc8, H2ac8, Zfp788, Unc5d, Myl6, Mad2l2, Dnm2, Cmc1, Ranbp9, Setd1b, Lingo2, Arhgap15, Arl4d, Mad2l1, Fzd2, Myo10, Zfp160,
Rngtt, Rims2, Rangap1, Emc2, Dhx16, Ccdc32, Dctpp1, Cox20, Fabp7, Tigd3, Spry1, Apbb2, Ap1g1, Alyref2, Cep57, Siah3, Nucb2, Tmem167b, Siah1a, Nemf, Trhr, Shisal1, Nucks1, Fibcd1, Dusp7,
Depdc1a, Cxxc1, Rras, Hspa8, Skic3, Naa20, Mars2, Lrfn5, Cfap410, Arsk, Pax6, Nr2e1, Stk35, Phb1, Neu1, Diaph1, Phactr1, Akap6, Sec23a, Peli2, H4f16, Acp6, Top2a, Ppp6r3, Zkscan14,
Xab2, Pitrm1, Pet100, Nedd8, Iffo1, Gmpr2, Fhit, Elmo1, Celf6, Fam135a, Btbd1, Fanci, Sec16a, Tex14, Lypd1, Zfp960, Knl1, Cep15, Nrep, Syt17, Oxr1, Myo1b, Kpna6, Kmt5c, Hnrnpc,
Eapp, Ctdp1, Atp5mc3, Pmepa1, Shb, Cxxc4, Sox2, Tmem259, Slc14a2, Sv2b, Gm13889, Sall1, Polr3a, Polr1has, Polr1h, Zbtb40, Ube4a, Snrpb, Serinc2, Psd3, Nufip1, Npvf, Mark1, Gpalpp1, Cnot11,
Adamts17, Acadl, Ankrd40, Gm13290, Gm13289, Gm13288, Gm13285, Ckap2, Ppia, Tmem11, Tm7sf3, Miip, Fv1, E2f4, Cd164, Calr3, Atp5f1e, 1700030K09Rik, Trappc2b, H2ax, D3Ertd751e, Zfp207, Tcp11l1, Slc38a9, Ric8a,
Nt5dc2, Mxd3, Evi5l, Bet1l, Atp5mg, Angpt2, Cstf2t, Tnik, Sall4, Mbnl2, Cks2, Zc3h12c, Gm5165, Ypel1, Tmem138, Tdrkh, Tcf3, Sorbs1, Rhobtb3, Prkcsh, Mettl17, Kcnj10, Gsx1, Galnt1, Dnah5,
Cyb561a3, Chchd3, Cep97, Odad3, Morn4, Klf3, Acyp1, Zfyve26, Rad51b, Sgce, Peg10, Rdm1, Klf7, Kdm3a, Zfp617, Tsn, Spink10, Specc1l, Rai1, Osbp, Olfm3, Nono, Lgr4, Insig1, Fbxo38,
Echs1, Ebf1, Cntn4, Btf3l4, Arhgef10l, Arf2, Zfp608, Proser1, Prkacb, Nhlrc3, Mnt, Adnp, Zswim6, Dnajc7, Selenot, Sybu, Sash1, Nfatc4, Ccdc88c, Etv1, H4c12, Nog, Zzef1, Zkscan1, Zhx3,
Zfp661, Zcwpw1, Tmub2, Slx4ip, Slirp, Slc25a28, Rplp1, Ppp1r13l, Pdp1, Nrp, Mrps5, Mrpl10, Mkks, Mettl8, Mepce, Med26, Lrrc46, Lrrc15, Ints6, Hesx1, Gamt, Dcaf17, Cyb5d2, Chd9, Cenpu,
Axin2, Arhgap11a, Apba2, Alkbh1, Akt2, Timeless, Stc1, Pip4p2, Lrp8, Tnrc18, Plch1, Tmem218, Sesn2, Ncald, Gucy1b2, Gm51425, Ccdc150, Ifnlr1, Irs2, Il18rap, Taf6, Syt16, Rsu1, Poldip3, Oip5,
Nusap1, Mcrs1, Mageh1, Lbx1, Ift46, Hspa14, Glce, Cnpy4, Cdnf, Cdk5rap2, Bahcc1, Alkbh3, Acsf2, Larp4, H4c17, Arhgap12, Jmjd1c, Ubxn6, Tmx2, Taf5, Tada2b, Rgs8, Pabpn1, Med19, Hdgfl2,
H2bc6, Gas2, Chodl, Cd160, Cfap184, Adgrg1, Pld1, Hivep2, Kctd1, Epha3, Tbc1d22a, Ruvbl1, Map2k6, Ptprf, Hint2, Qtman, Gm13272, Fzd5, Etv5, Dpy19l1, Rpl13a, Slc39a9, Ska2, Prr11, Erh,
Rpl3, Magi1, Ndst4, Asic1, Tshz1, Ppme1, Nt5c3, Manf, Gtpbp1, C2cd3, Btbd8, Dcbld1, Polr2a, Stap2, Rpl38, Rgs13, Rab40c, Mpnd, Kcnj16, Dcaf15, Ccnt2, Ppp1r10, H4c18, Kctd15, Smarca2,
Rab5b, Frmd4b, Dhx32, Dazap2, Ca14, Cad, Zc3h6, Rad21, Rbfox2, Skida1, Spata31e2, Pikfyve, Idh1, Cfap20, Ppm1b, Mcm10, Supt7l, Slc4a1ap, Egfr, Tenm1
